16574750-SuppTable2
Homo sapiens, Harmonizome dataset GeneSigDB Published Gene Signatures

Study: PMID:16574750
Link: http://genesigdb.org/genesigdb/signaturedetail.jsp?signatureId=16574750-SuppTable2
Set type: PubMedID
Association: gene-PubMedID associations by PubMedID of publication reporting gene signature
Measurement: association by data aggregation

Genes (58):
- SMURF2 (SMAD specific E3 ubiquitin protein ligase 2)
- ITGA11 (integrin subunit alpha 11)
- IL6 (interleukin 6)
- VLDLR (very low density lipoprotein receptor)
- EXT1 (exostosin glycosyltransferase 1)
- JAG1 (jagged canonical Notch ligand 1)
- RBM24 (RNA binding motif protein 24)
- COL15A1 (collagen type XV alpha 1 chain)
- CDH2 (cadherin 2)
- PXDC1 (PX domain containing 1)
- RIT1 (Ras like without CAAX 1)
- MEST (mesoderm specific transcript)
- TMEM47 (transmembrane protein 47)
- TM4SF1 (transmembrane 4 L six family member 1)
- SERPINE1 (serpin family E member 1)
- AMIGO2 (adhesion molecule with Ig like domain 2)
- MN1 (MN1 proto-oncogene, transcriptional regulator)
- SOCS5 (suppressor of cytokine signaling 5)
- TNFRSF11B (TNF receptor superfamily member 11b)
- BGN (biglycan)
- KRTAP1-5 (keratin associated protein 1-5)
- ENO2 (enolase 2)
- SYNJ2 (synaptojanin 2)
- TPM1 (tropomyosin 1)
- SPAG4 (sperm associated antigen 4)
- ATP8B1 (ATPase phospholipid transporting 8B1)
- GATA6 (GATA binding protein 6)
- TSPAN2 (tetraspanin 2)
- INHBA (inhibin subunit beta A)
- THY1 (Thy-1 cell surface antigen)
- SLC22A3 (solute carrier family 22 member 3)
- NTN4 (netrin 4)
- DACT1 (dishevelled binding antagonist of beta catenin 1)
- EFEMP1 (EGF-like fibulin extracellular matrix protein 1)
- UCHL1 (ubiquitin C-terminal hydrolase L1)
- MAP2K3 (mitogen-activated protein kinase kinase 3)
- SCRN1 (secernin 1)
- RAB3B (RAB3B, member RAS oncogene family)
- HSPG2 (heparan sulfate proteoglycan 2)
- SLC8A1 (solute carrier family 8 member A1)
- BDNF (brain derived neurotrophic factor)
- CCL2 (C-C motif chemokine ligand 2)
- JAM2 (junctional adhesion molecule 2)
- DAB2 (DAB adaptor protein 2)
- DLC1 (DLC1 Rho GTPase activating protein)
- CRIM1 (cysteine rich transmembrane BMP regulator 1)
- RGS4 (regulator of G protein signaling 4)
- SOCS2 (suppressor of cytokine signaling 2)
- NREP (neuronal regeneration related protein)
- CLDN1 (claudin 1)
- TM4SF20 (transmembrane 4 L six family member 20)
- USP53 (ubiquitin specific peptidase 53)
- UGCG (UDP-glucose ceramide glucosyltransferase)
- NT5E (5'-nucleotidase ecto)
- SYTL2 (synaptotagmin like 2)
- PIEZO2 (piezo type mechanosensitive ion channel component 2)
- MSC (musculin)
- THBS1 (thrombospondin 1)
